# NOC2L

Organism: Homo sapiens
Source: Enrichr library huMAP
Set type: proteins that physically interact with the named protein or belong to its complex
Resource: http://proteincomplexes.org/

Genes (24):
CCDC137 DDX10 DDX18 DDX21 DDX24 DDX31 DDX56 DHX30 DKC1 EBNA1BP2 FTSJ3 GLYR1 GTPBP4 MPHOSPH10 MRTO4 MYBBP1A NIP7 NOP56 NSA2 PES1 RPF2 RRS1 SDAD1 WDR36
